# UBL3

Organism: Homo sapiens
Source: miEAA, miRTarBase mature

microRNAs (42):
hsa-miR-1183, hsa-miR-122b-5p, hsa-miR-155-5p, hsa-miR-181a-5p, hsa-miR-186-5p, hsa-miR-192-3p, hsa-miR-192-5p, hsa-miR-194-5p, hsa-miR-19a-3p, hsa-miR-19b-3p, hsa-miR-215-5p, hsa-miR-26b-5p, hsa-miR-302c-3p, hsa-miR-30a-5p, hsa-miR-3143, hsa-miR-365a-3p, hsa-miR-365b-3p, hsa-miR-374b-3p, hsa-miR-3915, hsa-miR-3928-3p, hsa-miR-4473, hsa-miR-4502, hsa-miR-4671-3p, hsa-miR-4693-5p, hsa-miR-4744,
hsa-miR-5002-5p, hsa-miR-512-3p, hsa-miR-520f-3p, hsa-miR-543, hsa-miR-548a-3p, hsa-miR-548ar-3p, hsa-miR-548az-3p, hsa-miR-548e-3p, hsa-miR-548f-3p, hsa-miR-5582-3p, hsa-miR-5587-5p, hsa-miR-5692a, hsa-miR-5700, hsa-miR-617, hsa-miR-6505-3p, hsa-miR-6847-3p, hsa-miR-6854-5p
